mature natural killer cell chemotaxis
Mus musculus, Gene Ontology annotations

The directed movement of a mature natural killer cell guided by a specific chemical concentration gradient. Movement may be towards a higher concentration (positive chemotaxis) or towards a lower concentration (negative chemotaxis). A mature natural killer cell is a natural killer cell that is developmentally mature and expresses a variety of inhibitory and activating receptors that recognize MHC class and other stress related molecules.

Identifier: GO:0035782
Synonyms: activated natural killer cell chemotaxis
Parent terms: is a natural killer cell chemotaxis
Aspect: biological process
Evidence codes: IDA direct assay

Genes annotated directly (1):
- Xcl1 (chemokine (C motif) ligand 1): involved in, IDA PMID:9029087
